microRNA set: ovarian cumulus expansion
Species: Mus musculus
Database: miEAA, miRPathDB GO Biological process mature

microRNAs (1):
mmu-miR-133b-3p
